PMID29671355-Compound-44
Homo sapiens, Probes & Drugs

Targets (8):
- HDAC1 (histone deacetylase 1): biochemical pActivity 8.7
- HDAC10 (histone deacetylase 10): biochemical pActivity 7.96
- HDAC11 (histone deacetylase 11): biochemical pActivity 7.26
- HDAC2 (histone deacetylase 2): biochemical pActivity 8.1
- HDAC3 (histone deacetylase 3): biochemical pActivity 8.7
- HDAC6 (histone deacetylase 6): biochemical pActivity 8.7
- HDAC8 (histone deacetylase 8): biochemical pActivity 7.48
- NCOR2 (nuclear receptor corepressor 2): biochemical pActivity 8.7
